Organism: Arabidopsis thaliana
Source: Gene Ontology annotations
Aspect: biological process
Evidence codes: IEA electronic annotation; IMP mutant phenotype

Genes annotated directly (4):
- AT5G08690 (ATP synthase alpha/beta family protein): involved in, IEA
- AT5G08670 (ATP synthase alpha/beta family protein): involved in, IEA
- ATPC1 (ATPase, F1 complex, gamma subunit protein): acts upstream of or within, IMP PMID:14576160
- AT5G08680 (ATP synthase alpha/beta family protein): involved in, IEA

Further genes annotated to more specific terms (29):
VMA10, AT1G51650, atpI, AT2G07698, ATP6-1, AT5G47030, atpF, ATP3, AT4G00895, AT4G26210, AT2G07741, atpA, AT4G29480, ATPD, atp9, atp6-2, PDE334, ATPQ, VHA-A3, VHA-A2, ATPC2, ATP5, AT2G19680, atpH, ATP4,
atpE, atp1, atpB, AtMg00040

GO term: ATP biosynthetic process
The chemical reactions and pathways resulting in the formation of ATP, adenosine 5'-triphosphate, a universally important coenzyme and enzyme regulator.
Identifier: GO:0006754
Synonyms: ATP anabolism; ATP biosynthesis; ATP formation; ATP synthesis
Parent terms: is a nucleoside triphosphate biosynthetic process; is a purine ribonucleotide biosynthetic process; is a purine ribonucleoside triphosphate biosynthetic process; is a ATP metabolic process
Child terms with annotated genes: proton motive force-driven ATP synthesis (33)
